embryonic camera-type eye formation (GO:0060900)
Rattus norvegicus, miEAA, GO Annotations indirect mature

microRNAs (1):
rno-miR-203a-3p
